Organism: Homo sapiens
Source: Harmonizome dataset Guide to Pharmacology Chemical Ligands of Receptors
Set type: ligand (chemical)
Association: receptor-ligand (chemical) associations by expert curation
Measurement: association by literature curation

Genes (8):
- HTR4 (5-hydroxytryptamine receptor 4)
- HTR2A (5-hydroxytryptamine receptor 2A)
- HTR1D (5-hydroxytryptamine receptor 1D)
- HTR6 (5-hydroxytryptamine receptor 6)
- HTR1F (5-hydroxytryptamine receptor 1F)
- HTR2B (5-hydroxytryptamine receptor 2B)
- HTR1E (5-hydroxytryptamine receptor 1E)
- HTR2C (5-hydroxytryptamine receptor 2C)

Set: α-methyl-5-HT
Link: http://www.guidetopharmacology.org/GRAC/LigandDisplayForward?ligandId=152
